# PPARG 20176806 ChIP-Seq MACROPHAGES Mouse

Organism: Mus musculus
Source: Enrichr library ChEA 2022
Set type: target genes near binding peaks of a transcription factor in ChIP experiments
Resource: https://maayanlab.cloud/chea3/

Genes (1083):
Aarsd1, Abca1, Abcb10, Abcb11, Abcd2, Abi1, Abr, Abtb1, Acp6, Acrbp, Acsf3, Acsm3, Actr6, Adam10, Adam12, Adam22, Adamts10, Adamts4, Adamts6, Adat1, Adcyap1, Adipor2, Ado, Adora2b, Agpat4,
Akap10, Akap12, Akap7, Akt3, Alox15, Aloxe3, Alpk2, Amotl2, Ampd3, Amt, Angptl3, Ank2, Ankrd11, Ankrd33, Ankrd33b, Ankrd52, Ankrd55, Ano2, Ano6, Anp32e, Anxa3, Aoah, Ap3b1, Ap4s1, Apbb1ip,
Apoa1, Aptx, Aqp9, Arfgap2, Arg1, Arhgap18, Arhgap24, Arhgap25, Arhgap29, Arhgef11, Arhgef16, Arhgef4, Arid1b, Arid5b, Arl15, Armc2, Arpc2, Dok1, Asah2, Asb2, Asb4, Aspg, Asrgl1, Atg16l1, Atoh1,
Atp10a, Atp13a3, Atp1a1, Atp1a2, Atp2a2, Atp2b1, Atp6v0d2, Atp6v1c1, Atp6v1g3, Atp8b1, Atp8b4, Atrip, Atrn, Atxn1, Auh, Aurkc, Axin1, B3gnt2, Bag2, Banf2, Batf3, Baz2a, Bbs10, Bbx, Bcat1,
Bcl11b, Bcl2, Bcl2l11, Bcl2l14, Bcl6, Bfsp1, Bhlhe40, Bhlhe41, Bhmt, Bin1, Braf, Brca1, Brd2, Brd3, Btaf1, Btc, Btg1, Btla, C1ql1, C1qtnf3, C4b, Cacna1s, Calcrl, Cald1, Camk2g,
Cant1, Capza1, Capza2, Casr, Cbln1, Cbr1, Cbx5, Cc2d2a, Ccdc112, Ccdc6, Ccdc80, Ccdc81, Ccdc90b, Ccl2, Ccl3, Ccl8, Ccnb2, Ccnd2, Ccnd3, Ccni, Ccny, Ccr1, Ccr2, Ccr3, Cct8,
Cd244a, Cd2ap, Cd300lb, Cd34, Cd44, Cd47, Cd6, Cd69, Cd82, Cd9, Cdc14a, Cdc42, Cdc42bpg, Cdc50b, Cdc6, Cdca2, Cdh22, Cdh3, Cdhr3, Cdk17, Cdk19, Cdk5rap3, Cdk6, Cdk7, Cdkn1a,
Cdkn2d, Cdo1, Cds1, Cecr2, Cela1, Celf2, Cep152, Chd2, Chst11, Chst3, Cimap1c, Cimip2b, Cldn15, Clec10a, Clec16a, Clec2d, Clec4d, Clic6, Clvs1, Cmklr1, Cnksr2, Cnn2, Cntnap4, Coch, Cog6,
Coil, Col11a2, Col19a1, Col4a5, Col4a6, Commd8, Coro2a, Coro6, Cox7a2l, Cpped1, Cpt1a, Cpz, Cradd, Crh, Crtam, Crygd, Csf2, Csgalnact1, Csnk1g2, Ctnnbip1, Ctnnd1, Ctnnd2, Ctso, Cul9, Cxcr4,
Cxcr6, Cyb561, Cyp1b1, Cytip, Cyth3, Cyth4, Dab2, Dad1, Dapk1, Dcakd, Dctn6, Ddhd1, Ddx11, Ddx23, Dgat1, Dgkz, Dguok, Dhrs3, Dhrs7b, Dhx35, Dio2, Diras2, Dlc1, Dlg2, Dlgap1,
Dmp1, Dmxl2, Dnajc15, Dnajc3, Dner, Dnmt3a, Dock10, Dock3, Dock8, Dppa3, Dscam, Dsn1, Dtnbp1, Dtx4, Dusp15, Dusp4, Dusp6, Dyrk2, Dyrk3, E2f3, Echdc2, Echdc3, Edem1, Eea1, Eef1a1,
Eepd1, Egln3, Ehd1, Eid3, Eif2ak4, Eif2b2, Eif4e3, Eif5a, Elmo1, Elovl5, Emb, Emp1, Emp2, Enpp5, Enpp6, Entpd6, Epas1, Epcam, Eps8, Ercc4, Ermn, Ern1, Esd, Esrrb, Etfa,
Etv6, Ext1, Eya2, Eya3, F13a1, Fa2h, Fabp5, Fabp9, Fam133b, Fam181b, Fam3c, Fam78b, Fance, Fancl, Fap, Fbf1, Fbln5, Fbxl14, Fbxl20, Fbxo22, Fbxo32, Fbxo4, Fbxo47, Fcrla, Fem1c,
Fgd4, Fgf7, Fignl1, Filip1l, Flrt2, Flt3, Flywch1, Fmnl2, Fmod, Fnbp1l, Fnip1, Fos, Fosl2, Foxd2, Foxn3, Foxp1, Frem1, Frg1, Frmd4b, Fth1, Fxn, Fzd1, Fzd5, Fzd7, Fzd9,
Gadd45a, Gadl1, Galnt14, Galr1, Gas2l3, Gbgt1, Gcc2, Gcnt1, Gcnt2, Gdap1l1, Get4, Gfra2, Gga1, Gga3, Ggta1, Ghdc, Ghsr, Gja10, Gldc, Glipr1l2, Glo1, Glrx3, Glul, Cycs, Gmnn,
Gna11, Gna12, Gna13, Gnat1, Gng2, Gp5, Gp9, Gpr155, Gpr26, Gprc5c, Gpx3, Grap2, Grhl1, Grifin, Grk5, Grm4, Gsdma, Gsdmc, Gsdmd, Gsto1, Gtf2h2, Hadhb, Hao1, Haus8, Hdac4,
Hebp1, Helb, Herc1, Hhla1, Hibadh, Hip1, Hipk2, Hivep1, Hivep2, Hivep3, Hlx, Hmbox1, Hmcn1, Hmgcs2, Hnrnpa3, Hpcal1, Hpgds, Hrh4, Hsd17b2, Hsd17b3, Hsfy2, Hspa13, Htra3, Hus1, Icam2,
Id2, Ier5, Ifnar2, Ifnb1, Ift57, Igf1, Igsf10, Il15ra, Il17re, Il6, Ino80d, Insc, Insig1, Insr, Ints10, Intu, Ipo9, Ipp, Iqcc, Iqch, Iqcj, Iqsec1, Irs2, Irs4, Itga4,
Itgb5, Itln1, Itm2b, Itpkb, Itpr1, Itsn1, Jarid2, Jmjd1c, Jun, Kank4, Kcna2, Kcna5, Kcnd3, Kcng1, Kcng3, Kcnj2, Kcnk12, Kcnk15, Kcnma1, Kcnq5, Kctd12, Kctd5, Kif27, Kif6, Klf10,
Klf4, Klf6, Klf7, Klhdc1, Klhdc8a, Klhdc9, Klhl25, Kng1, Kpna3, Kpna6, Krt80, Laptm4a, Larp4b, Lca5, Lcp2, Lctl, Ldhal6b, Lef1, Lekr1, Leng9, Lgi2, Lipa, Litaf, Lix1, Lmo2,
Lmo4, Lmx1b, Lnx1, Lpar3, Lpar5, Lpcat3, Lpp, Lpxn, Lrig3, Lrp12, Lrrc63, Lrrc8c, Lrrk1, Lsm3, Lta4h, Ltc4s, Ly6e, Ly86, Ly9, Ly96, Lypd3, Lyve1, Madd, Maf, Mafb,
Bap1, Magi2, Magi3, Magohb, Man1c1, Map2k6, Map3k14, Map3k3, Map3k8, Mapkap1, Mapkbp1, Mapt, Marcks, Mast4, Matn2, Max, Mbd6, Mc1r, Mcam, Mctp1, Mctp2, Mdk, Me3, Med20, Med4,
Hgf, Metrnl, Mettl8, Mex3b, Mff, Mfn2, Mfng, Mga, Mgat5, Mgst1, Minpp1, Mki67, Mkks, Mkrn1, Mlh3, Mgat1, Morn4, Mpeg1, Mpzl1, Mrc1, Mrps7, Mms19, Msh6, Msra, Msto1,
Mtdh, Mthfsd, Mtpap, Mtpn, Mtus1, Mtus2, Mustn1, Mxi1, Myadm, Myl10, Mylip, Myo18a, Myo18b, N4bp2, Naa30, Naf1, Nanog, Nap1l3, Nav1, Ncf4, Nck2, Ncoa1, Ncoa7, Ncor2, Ndst1,
Ndufb3, Ndufb9, Necap1, Nedd9, Nek6, Nenf, Neurod2, Neurog1, Nfat5, Nfkbiz, Nfyc, Nid2, Ninj2, Nlrp3, Nme1, Nod1, Nod2, Npas2, Npas4, Cnp, Npy, Nr2c1, Nrbf2, Nrg4, Nsf,
Nsmce1, Ntng1, Nuak1, Nufip1, Numb, Nvl, Nxph4, Oca2, Ocln, Olig2, Onecut1, Oplah, Opn5, Oprl1, Otud1, Otud3, Otud4, Otud7b, P2ry1, P4htm, Pah, Pak2, Pam, Pappa2, Papss1,
Pard3, Parm1, Parvb, Patl1, Pcmtd1, Pde8b, Pdgfc, Pdia2, Pdia6, Pdxk, Pecam1, Pex7, Pfkm, Pgm1, Pgm2l1, Phax, Phf7, Phgdh, Phlda1, Phospho1, Picalm, Pid1, Pigm, Pigx, Pik3ap1,
Pik3c2b, Pik3cd, Pik3r1, Pik3r5, Pik3r6, Pim3, Pip4k2a, Pirb, Pja2, Pkdcc, Pknox2, Pla2g3, Plcxd2, Pld1, Plekho1, Plekho2, Plg, Pln, Plrg1, Plxdc2, Plxna1, Plxnc1, Plxnd1, Pm20d1, Pnpt1,
Pola2, Pold4, Polh, Polr1a, Rbp7, Polr3gl, Pom121l2, Pomt1, Pparg, Ppfia4, Ppib, Ppil4, Ppm1l, Ppp1r3b, Prcp, Prdm1, Prex1, Mbp, Prg4, Prkaa2, Prkar1b, Prkce, Prkch, Prkd3, Proca1,
Prok2, Prom1, Prox1, Prpf40b, Prps1l1, Prr5l, Prrx1, Prss23, Psd2, Psen2, Psmb4, Psmb6, Psmg2, Ptger4, Ptgis, Ptgr2, Ptprc, Ptprh, Ptprs, Ptpru, Pygb, Pzp2, Qtgal, Qtman, Rab17,
Rab20, Rab21, Rab33b, Rab37, Rab3c, Rad21, Rai14, Ranbp6, Rap1gap2, Rap2b, Rapgef1, Raph1, Rapsn, Rars2, Rasgef1b, Rasgrf1, Rassf2, Rassf3, Rassf5, Rassf8, Raver2, Rbm46, RBMY1A1, Rcsd1, Rdh10,
Reep3, Rere, Retn, Rgl1, Rgs1, Rgs13, Rgs8, Rhbdf2, Rhoh, Rhot1, Rnd3, Rnf123, Rnf135, Rnf144b, Rnf166, Rnf2, Rnf216, Rnf32, Robo1, Rock2, Rpap3, Rpe, Rpl14, Rpl6, Rplp1,
Rprd1b, Rprd2, Rps29, Rps6kc1, Rps6kl1, Rreb1, Rtp3, Runx1, Runx2, Rxfp2, S100a16, S1pr2, S1pr3, Sack1f, Sacs, Samsn1, Sardh, Sart3, Saxo6, Scamp1, Cd36, Scoc, Scpep1, Scyl2, Sdcbp,
Sec16a, Sec22a, Sele, Senp2, Senp5, Sla, Spic, Serpinb7, Serpine2, Sesn2, Aig1, Sgk1, Sgms1, Sh2d3c, Sh2d4a, She, Siglec1, Sin3b, Six2, Ski, Slamf9, Slc16a11, Slc16a2, Slc16a7, Slc1a2,
Slc1a4, Slc20a1, Slc23a2, Slc25a13, Slc25a19, Slc25a24, Slc25a28, Slc27a2, Slc28a2, Slc28a3, Slc29a4, Slc30a2, Slc30a5, Slc30a7, Slc35b3, Slc35f4, Slc37a3, Slc38a6, Slc39a10, Slc39a11, Slc41a2, Slc44a1, Slc4a1ap, Slc4a4, Slc7a13,
Slc7a1, Slc9a3, Slco3a1, Smad1, Snai1, Snrnp27, Snrnp40, Snx10, Snx11, Snx6, Snx8, Snx9, Socs1, Socs3, Socs6, Socs7, Sod1, Sorl1, Sos1, Sost, Sox6, Sp3, Spag4, Spag9, Spata13,
Spata2, Spata22, Spg21, Spg7, Srd5a2, Srf, Srgap2, Sry, Ssh1, Sspn, Sstr4, St3gal1, St6galnac3, St8sia4, Stat2, Stat3, Stk10, Stk17b, Stk38, Stmn1, Stox2, Stra8, Stxbp1, Suds3, Sulf1,
Sun1, Susd1, Svil, Sycp3, Synpo2l, Taar9, Taf1b, Tank, Tatdn1, Tatdn2, Tbc1d1, Tbc1d14, Tbc1d2, Tbc1d22a, Tbc1d4, Tbl1xr1, Tbxas1, Tc2n, Tcf7l2, Tdrd7, Tekt3, Tet2, Tex13a, Tex2, Tff1,
Tgfbr1, Tgfbr2, Tgif1, Thbs1, Thrb, Thumpd1, Thumpd2, Ticam2, Timm13, Timp2, Timp3, Tle3, Tle4, Tlk1, Tlr4, Tmbim1, Tmbim6, Tmc1, Tmcc3, Tmem115, Tmem120a, Tmem126b, Tmem130, Tmem140, Tmem154,
Tmem17, Tmem215, Tmem218, Tmem231, Tmem33, Tmem65, Tmem68, Tmem72, Tmprss4, Tnfaip3, Tnfsf4, Tnik, Tnip1, Tnip3, Tnnc1, Tnpo3, Tns3, Tomm20, Tpd52, Tpk1, Tpra1, Traip, Trex2, Trib1, Trim14,
Trmt112, Trnau1ap, Trpc3, Trpm2, Trps1, Tsen2, Tsfm, Tspan8, Ttc3, Ttll9, Ttyh1, Tuba1c, Tusc1, Txn2, Txndc16, Uap1, Ube2e2, Ube2g2, Ube2v1, Ubiad1, Ubr2, Uck2, Ucn2, Ucp1, Ugp2,
Unc13b, Unc50, Unc5b, Urod, Usp16, Usp18, Usp20, Usp25, Usp38, Usp49, Usp6nl, Utrn, Vav3, Vcan, Vim, Vps54, Vwf, Wasf2, Wasl, Wdr47, Wdr89, Wdsub1, Wee1, Wfdc3, Whrn,
Wnt11, Wnt5a, Wscd2, Wwp2, Xirp1, Xkr4, Xkr7, Xrcc3, Xtbd1, Yaf2, Ybx2, Ydjc, Ylpm1, Ythdc2, Ythdf2, Ywhag, Ywhaq, Zbtb7c, Zc3h13, Zc3h14, Zc3h15, Zeb2, Zfat, Zfhx4, Zfp36l1,
Zfp36l2, Zfp37, Zfp90, Zmiz1, Zmynd8, Zpld1, Zscan20, Zyg11a

Study: PMID:20176806
